microRNA set: GO0019430 removal of superoxide radicals
Species: Homo sapiens
Database: miEAA, miRWalk GO mature

microRNAs (28):
- hsa-miR-1-3p
- hsa-miR-100-5p
- hsa-miR-10a-5p
- hsa-miR-122-5p
- hsa-miR-1225-3p
- hsa-miR-125b-5p
- hsa-miR-148b-3p
- hsa-miR-15b-5p
- hsa-miR-17-3p
- hsa-miR-18a-3p
- hsa-miR-197-3p
- hsa-miR-21-5p
- hsa-miR-222-3p
- hsa-miR-23b-3p
- hsa-miR-26b-5p
- hsa-miR-30a-5p
- hsa-miR-320a-3p
- hsa-miR-335-5p
- hsa-miR-339-5p
- hsa-miR-342-3p
- hsa-miR-375-3p
- hsa-miR-377-3p
- hsa-miR-378a-3p
- hsa-miR-484
- hsa-miR-615-3p
- hsa-miR-7-5p
- hsa-miR-769-3p
- hsa-miR-9-5p
